Organism: Homo sapiens
Source: Alliance of Genome Resources disease annotations
Evidence codes: IAGP association of genotype and phenotype

Associated genes (1):
- MARCHF6 (membrane associated ring-CH-type finger 6): implicated, IAGP

Disease: familial adult myoclonic epilepsy 3
A familial adult myoclonic epilepsy characterized by onset between 10 and 40 years of age of cortical tremor, mainly affecting the hands and voice that has material basis in a heterozygous 5-bp repeat expansion in the MARCHF6 gene on chromosome 5p15.2.
Identifier: DOID:0111695
Synonyms: FAME3; familial cortical myoclonic tremor and epilepsy 3; familial cortical myoclonic tremor with epilepsy 3; FCMTE3
Parent terms: is a autosomal dominant disease; is a familial adult myoclonic epilepsy
